Organism: Arabidopsis thaliana
Source: Gene Ontology annotations
Aspect: biological process
Evidence codes: IBA biological aspect of ancestor; IDA direct assay; IEA electronic annotation; IMP mutant phenotype

Genes annotated directly (12):
- AT1G14160 (Uncharacterized protein family (UPF0497)): involved in, IBA
- AT1G19900 (glyoxal oxidase-related protein): acts upstream of or within, IMP PMID:30852555
- AT1G25570 (Di-glucose binding protein with Leucine-rich repeat domain-containing protein): involved in, IDA PMID:38454063; IBA
- CASP1 (Uncharacterized protein family (UPF0497)): involved in, IMP PMID:21593871; IBA
- CASP2 (Uncharacterized protein family (UPF0497)): involved in, IMP PMID:21593871; IBA
- CASP3 (Uncharacterized protein family (UPF0497)): involved in, IMP PMID:21593871; IBA
- CASP4 (Uncharacterized protein family (UPF0497)): involved in, IMP PMID:21593871; IBA
- CASP5 (Uncharacterized protein family (UPF0497)): involved in, IMP PMID:21593871; IBA
- EXO70B2 (exocyst subunit exo70 family protein B2): involved in, IMP PMID:21199889
- OBP1 (OBF binding protein 1): acts upstream of or within, IMP PMID:18665917
- RLP4 (receptor like protein 4): involved in, IDA PMID:38454063; IBA
- XTH21 (xyloglucan endotransglucosylase/hydrolase 21): acts upstream of or within, IMP PMID:17674032

Genes annotated directly: involved in, IEA (67):
- AT2G36700 (Pectin lyase-like superfamily protein)
- VGDH1 (Plant invertase/pectin methylesterase inhibitor superfamily)
- AT4G15980 (Plant invertase/pectin methylesterase inhibitor superfamily)
- AT3G17060 (Pectin lyase-like superfamily protein)
- AT5G26810 (Pectin lyase-like superfamily protein)
- PME7 (pectin methylesterase 7)
- AT3G60730 (Plant invertase/pectin methylesterase inhibitor superfamily)
- AT2G19150 (Pectin lyase-like superfamily protein)
- AT4G02320 (Plant invertase/pectin methylesterase inhibitor superfamily)
- PE11 (pectinesterase 11)
- AT1G11370 (Pectin lyase-like superfamily protein)
- AT5G04970 (Plant invertase/pectin methylesterase inhibitor superfamily)
- PMEPCRA (methylesterase PCR A)
- AT4G03930 (Plant invertase/pectin methylesterase inhibitor superfamily)
- AT2G45220 (Plant invertase/pectin methylesterase inhibitor superfamily)
- AT5G27870 (Plant invertase/pectin methylesterase inhibitor superfamily)
- AT3G06830 (Plant invertase/pectin methylesterase inhibitor superfamily)
- PPME1 (Pectin lyase-like superfamily protein)
- AT5G49180 (Plant invertase/pectin methylesterase inhibitor superfamily)
- AT2G36710 (Pectin lyase-like superfamily protein)
- AT3G05620 (Plant invertase/pectin methylesterase inhibitor superfamily)
- AT1G11590 (Plant invertase/pectin methylesterase inhibitor superfamily)
- AT1G05310 (Pectin lyase-like superfamily protein)
- QRT1 (Pectin lyase-like superfamily protein)
- AT4G33230 (Plant invertase/pectin methylesterase inhibitor superfamily)
- AT5G07430 (Pectin lyase-like superfamily protein)
- AT2G47280 (Pectin lyase-like superfamily protein)
- AT5G07410 (Pectin lyase-like superfamily protein)
- PME38 (pectin methylesterase 38)
- PME2 (pectin methylesterase 2)
- PME1
- AT3G27980 (Plant invertase/pectin methylesterase inhibitor superfamily)
- AT5G19730 (Pectin lyase-like superfamily protein)
- AT1G02810 (Plant invertase/pectin methylesterase inhibitor superfamily)
- AT2G26450 (Plant invertase/pectin methylesterase inhibitor superfamily)
- AT5G51490 (Plant invertase/pectin methylesterase inhibitor superfamily)
- ATPMEPCRB (Plant invertase/pectin methylesterase inhibitor superfamily)
- PME3 (pectin methylesterase 3)
- AT5G64640 (Plant invertase/pectin methylesterase inhibitor superfamily)
- AT5G20860 (Plant invertase/pectin methylesterase inhibitor superfamily)
- AT3G10720 (Plant invertase/pectin methylesterase inhibitor superfamily)
- VGD1 (Plant invertase/pectin methylesterase inhibitor superfamily)
- PME31 (pectin methylesterase 31)
- PME5 (Pectin lyase-like superfamily protein)
- PMEPCRF (pectin methylesterase PCR fragment F)
- AT3G47400 (Plant invertase/pectin methylesterase inhibitor superfamily)
- ATPMEPCRC (pectinesterase family protein)
- AT3G42160 (Pectin lyase-like superfamily protein)
- AT5G04960 (Plant invertase/pectin methylesterase inhibitor superfamily)
- AT5G07420 (Pectin lyase-like superfamily protein)
- AT3G43270 (Plant invertase/pectin methylesterase inhibitor superfamily)
- AT5G09760 (Plant invertase/pectin methylesterase inhibitor superfamily)
- PME44 (pectin methylesterase 44)
- AT2G47550 (Plant invertase/pectin methylesterase inhibitor superfamily)
- RHS12 (root hair specific 12)
- AT5G61680 (Pectin lyase-like superfamily protein)
- AT3G24130 (Pectin lyase-like superfamily protein)
- AT1G23200 (Plant invertase/pectin methylesterase inhibitor superfamily)
- AT2G26440 (Plant invertase/pectin methylesterase inhibitor superfamily)
- VGDH2 (VANGUARD-like protein)
- AT4G02300 (Plant invertase/pectin methylesterase inhibitor superfamily)
- PME61 (pectin methylesterase 61)
- AT5G18990 (Pectin lyase-like superfamily protein)
- AT3G49220 (Plant invertase/pectin methylesterase inhibitor superfamily)
- ATPMEPCRD (Plant invertase/pectin methylesterase inhibitor superfamily)
- AT3G05610 (Plant invertase/pectin methylesterase inhibitor superfamily)
- AT5G51500 (Plant invertase/pectin methylesterase inhibitor superfamily)

Further genes annotated to more specific terms (152):
ADPG1, ANL2, ARF17, AT1G06170, AT1G14890, AT1G27930, AT1G34350, AT1G48100, AT1G54620, AT1G56100, AT1G62760, AT1G62770, AT1G67330, AT1G70720, AT2G01610, AT2G04060, AT2G16730, AT2G20650, AT2G31210, AT2G31220, AT2G31425, AT2G47340, AT2G47670, AT3G05741, AT3G12880,
AT3G12977, AT3G17130, AT3G17152, AT3G17225, AT3G36659, AT3G47380, AT3G50990, AT3G62820, AT4G00872, AT4G15750, AT4G25250, AT4G25260, AT4G28370, AT5G06700, AT5G14650, AT5G20740, AT5G38610, AT5G46980, AT5G46990, AT5G51520, AT5G62340, AT5G62350, AT5G62360, AT5G66240, BGAL1,
BGAL10, BGAL11, BGAL12, BGAL14, BGAL15, BGAL16, BGAL2, BGAL3, BGAL4, BGAL5, BGAL7, BGAL8, BGAL9, C/VIF1, C/VIF2, CAD1, CYP79B2, CYP79B3, CYP81F2, CYP83B1, E13L3, EIN2, EPR1, ETR1, EXLA1,
EXLA2, EXLA3, EXLB1, EXP26, EXP3, EXPA1, EXPA10, EXPA11, EXPA12, EXPA13, EXPA14, EXPA15, EXPA16, EXPA17, EXPA18, EXPA2, EXPA20, EXPA21, EXPA22, EXPA23, EXPA24, EXPA25, EXPA4, EXPA5, EXPA6,
EXPA7, EXPA8, EXPA9, EXPB1, EXPB2, EXPB3, EXPB4, EXPB5, EXPB6, FLS2, GASA6, GH9B1, GH9B18, GSH1, GSL05, GSL10, GSL8, HDG11, JP630, KOB1, LUH, MAN7, MUM2, MYB51, NAC025,
NOXY2, PARVUS, PDCB1, PDCB3, PEN2, PEN3, PG2, PGAZAT, PIP5K4, PIP5K5, PMR6, PPa2, QRT2, SLP2, SRF3, SWEET13, SWEET8, TBL3, TBL37, TSA1, UGP1, UGP2, UGT74B1, UNE11, VTC2,
XTH24, XTH33

GO term: cell wall modification
The series of events leading to chemical and structural alterations of an existing cell wall that can result in loosening, increased extensibility or disassembly.
Identifier: GO:0042545
Parent terms: is a cell wall organization
Child terms with annotated genes: plant-type cell wall modification (117); cell wall modification involved in multidimensional cell growth (12); cell wall thickening (34)
